Organism: Homo sapiens
Source: singleCellBase
Tissue: Eye or Liver

Markers, PMID 31980621 (3):
CX3CR1, FCG3RA, FGFBP2

Cell type: Natural killer (NK) cells, Eye or Liver
Papers: Single-cell analysis reveals new evolutionary complexity in uveal melanoma
